Disease: vitiligo
Species: Xenopus tropicalis
Database: Alliance of Genome Resources disease annotations
Description: An autoimmune disease that causes depigmentation of patches of skin resulting from loss of function or death of melanoctyes.
Identifier: DOID:12306
Synonyms: SLEV1; vitiligo-related systemic lupus erythematosus; VTLG
Parent terms: is a autoimmune disease of skin and connective tissue; is a Hypopigmentation
Child terms with annotated genes: hereditary spastic paraplegia 23 (1)
Evidence codes: IEA electronic annotation

Associated genes (33):
- comt.2 (catechol-O-methyltransferase gene 2): implicated via orthology, IEA based on COMT (Hsa)
- ptpn22 (protein tyrosine phosphatase non-receptor type 22): implicated via orthology, IEA based on PTPN22 (Hsa)
- hspa1b (heat shock protein family A (Hsp70) member 1B): implicated via orthology, IEA based on HSPA1A (Hsa)
- comt (catechol-O-methyltransferase): implicated via orthology, IEA based on COMT (Hsa)
- ncstn (nicastrin): implicated via orthology, IEA based on ncstn (Dre)
- cat (catalase, gene 1): implicated via orthology, IEA based on CAT (Hsa) | marker via orthology, IEA based on CAT (Hsa)
- mbl2 (mannose binding lectin 2): implicated via orthology, IEA based on MBL2 (Hsa)
- vdr (vitamin D receptor): implicated via orthology, IEA based on VDR (Hsa)
- tlr2 (toll like receptor 2): implicated via orthology, IEA based on TLR2 (Hsa)
- cat.3 (catalase, gene 3): implicated via orthology, IEA based on CAT (Hsa) | marker via orthology, IEA based on CAT (Hsa)
- LOC108644478 (NACHT, LRR and PYD domains-containing protein 14): implicated via orthology, IEA based on NLRP1 (Hsa)
- hgf (hepatocyte growth factor): implicated via orthology, IEA based on HGF (Hsa)
- mhc2-daa (major histocompatibility complex, class II, DA alpha): implicated via orthology, IEA based on HLA-DQA1 (Hsa)
- sod2 (superoxide dismutase 2): implicated via orthology, IEA based on SOD2 (Hsa)
- hspa1l (heat shock protein family A (Hsp70) member 1 like): implicated via orthology, IEA based on HSPA1A (Hsa)
- c4a (complement C4A (Rodgers blood group)): implicated via orthology, IEA based on C4A (Hsa)
- nlrp12 (NACHT, LRR and PYD domains-containing protein 12): implicated via orthology, IEA based on NLRP1 (Hsa)
- tnf (tumor necrosis factor): marker via orthology, IEA based on TNF (Hsa)
- LOC100491706 (NACHT, LRR and PYD domains-containing protein 14): implicated via orthology, IEA based on NLRP1 (Hsa)
- esr1 (estrogen receptor 1): implicated via orthology, IEA based on ESR1 (Hsa)
- myg1 (MYG1 exonuclease): implicated via orthology, IEA based on MYG1 (Sce)
- ifng (interferon gamma): implicated via orthology, IEA based on IFNG (Hsa)
- LOC100485927 (toll-like receptor 2 type-2): implicated via orthology, IEA based on TLR2 (Hsa)
- LOC100493406 (NACHT, LRR and PYD domains-containing protein 12): implicated via orthology, IEA based on NLRP1 (Hsa)
- LOC100135405 (uncharacterized LOC100135405): implicated via orthology, IEA based on COMT (Hsa)
- ctla4 (cytotoxic T-lymphocyte associated protein 4): implicated via orthology, IEA based on CTLA4 (Hsa)
- hsp70 (heat shock 70kDa protein): implicated via orthology, IEA based on HSPA1A (Hsa)
- tgfb1 (transforming growth factor beta 1): marker via orthology, IEA based on TGFB1 (Hsa)
- mhc2-dab (major histocompatibility complex, class II, DA beta): implicated via orthology, IEA based on HLA-DQB1 (Hsa), HLA-DRB1 (Hsa)
- cat.2 (catalase, gene 2): marker via orthology, IEA based on CAT (Hsa) | implicated via orthology, IEA based on CAT (Hsa)
- tyr (tyrosinase): implicated via orthology, IEA based on TYR (Hsa)
- foxd3 (forkhead box D3): implicated via orthology, IEA based on FOXD3 (Hsa)
- LOC100486737 (NACHT, LRR and PYD domains-containing protein 4): implicated via orthology, IEA based on NLRP1 (Hsa)

Further genes annotated to more specific terms (1):
dstyk
